# neurodegenerative disease

Organism: Homo sapiens
Source: Alliance of Genome Resources disease annotations
Further genes annotated only to more specific terms: 1806
Evidence codes: IAGP association of genotype and phenotype; IDA direct assay; IEA electronic annotation; IEP expression pattern; IMP mutant phenotype

A central nervous system disease that results in the progressive deterioration of function or structure of neurons.

Associated genes (220):
- ACO2: implicated via orthology, IEA based on ACO1 (Sce)
- AFG3L2: implicated via orthology, IEA based on Afg3l2 (Dme)
- AIMP1: marker via orthology, IEA based on Aimp1 (Rno)
- APLP2: marker via orthology, IEA based on Aplp2 (Rno)
- ATAT1 (alpha tubulin acetyltransferase 1): implicated via orthology, IEA based on mec-17 (Cel)
- ATG7: marker via orthology, IEA based on Atg7 (Rno)
- ATM (ATM serine/threonine kinase): implicated via orthology, IEA based on tefu (Dme)
- BCL11A: implicated via orthology, IEA based on Cph (Dme)
- BCL11B: implicated via orthology, IEA based on Cph (Dme)
- BORCS8: implicated via orthology, IEA based on borcs8 (Dre)
- BORCS8-MEF2B: implicated via orthology, IEA based on Mef2 (Dme)
- BSN: implicated via orthology, IEA based on Bsn (Rno)
- C19orf12: implicated via orthology, IEA based on CG3740 (Dme), Nazo (Dme)
- C3: marker via orthology, IEA based on C3 (Rno)
- CAT: marker via orthology, IEA based on Cat (Rno)
- CCS: implicated via orthology, IEA based on CCS1 (Sce)
- CD40: implicated via orthology, IEA based on Cd40 (Rno)
- CD40LG: marker via orthology, IEA based on Cd40lg (Rno)
- CDK5R1: implicated via orthology, IEA based on Cdk5α (Dme)
- CDK5R2: implicated via orthology, IEA based on Cdk5α (Dme)
- CDNF (cerebral dopamine neurotrophic factor): implicated via orthology, IEA based on Manf (Dme)
- CEBPB: marker via orthology, IEA based on Cebpb (Rno)
- CEP89: implicated via orthology, IEA based on Cep89 (Dme)
- CLEC16A: implicated via orthology, IEA based on Clec16a (Mmu)
- CSNK1A1: implicated via orthology, IEA based on HRR25 (Sce)
- CSNK1A1L: implicated via orthology, IEA based on HRR25 (Sce)
- CSNK1D: implicated via orthology, IEA based on HRR25 (Sce)
- CSNK1E (casein kinase 1 epsilon): implicated via orthology, IEA based on HRR25 (Sce)
- DEGS1: implicated via orthology, IEA based on ifc (Dme)
- DEGS2: implicated via orthology, IEA based on ifc (Dme)
- DNAJB1: implicated via orthology, IEA based on DnaJ-1 (Dme)
- DNAJB4: implicated via orthology, IEA based on DnaJ-1 (Dme)
- DNAJB5: implicated via orthology, IEA based on DnaJ-1 (Dme)
- DVL1: implicated via orthology, IEA based on dsh (Dme)
- DVL1P1: implicated via orthology, IEA based on dsh (Dme)
- DVL2: implicated via orthology, IEA based on dsh (Dme)
- DVL3: implicated via orthology, IEA based on dsh (Dme)
- DYNC1H1 (dynein cytoplasmic 1 heavy chain 1): implicated via orthology, IEA based on Dhc64C (Dme)
- EEFSEC: implicated via orthology, IEA based on eEFSec (Dme)
- EPO: implicated, IDA PMID:16339796
- ESRP1: implicated via orthology, IEA based on sym-2 (Cel)
- ESRP2: implicated via orthology, IEA based on sym-2 (Cel)
- FAT4: implicated via orthology, IEA based on ft (Dme)
- FIG4: implicated via orthology, IEA based on FIG4 (Dme)
- FTL: implicated, IMP PMID:19519778; IAGP PMID:15099026
- FUS: implicated, IAGP PMID:21908872
- GC: marker, IEP PMID:19000909
- GGA1: implicated via orthology, IEA based on Gga (Dme)
- GGA2: implicated via orthology, IEA based on Gga (Dme)
- GGA3 (golgi associated, gamma adaptin ear containing, ARF binding protein 3): implicated via orthology, IEA based on Gga (Dme)
- GOSR1: implicated via orthology, IEA based on Gos28 (Dme)
- GOT2: marker via orthology, IEA based on Got2 (Rno)
- GRIA1: implicated via orthology, IEA based on glr-1 (Cel)
- GRIA2: implicated via orthology, IEA based on glr-1 (Cel)
- GRIA3: implicated via orthology, IEA based on glr-1 (Cel)
- GRIA4: implicated via orthology, IEA based on glr-1 (Cel)
- GRIK1: implicated via orthology, IEA based on glr-1 (Cel)
- GRIK2: implicated via orthology, IEA based on glr-1 (Cel)
- GRIK3: implicated via orthology, IEA based on glr-1 (Cel)
- GRIN1: implicated via orthology, IEA based on nmr-1 (Cel)
- GSK3A: implicated via orthology, IEA based on sgg (Dme)
- GSK3B: implicated via orthology, IEA based on sgg (Dme)
- HAP1: implicated via orthology, IEA based on milt (Dme)
- HNRNPA1 (heterogeneous nuclear ribonucleoprotein A1): implicated via orthology, IEA based on Hrb98DE (Dme)
- HNRNPA1L2: implicated via orthology, IEA based on Hrb98DE (Dme)
- HNRNPA1L3: implicated via orthology, IEA based on Hrb98DE (Dme)
- HNRNPA2B1 (heterogeneous nuclear ribonucleoprotein A2/B1): implicated via orthology, IEA based on Hrb98DE (Dme)
- HNRNPA3: implicated via orthology, IEA based on Hrb98DE (Dme)
- HPDL: implicated via orthology, IEA based on Hpdl (Mmu)
- HSF1 (heat shock transcription factor 1): implicated via orthology, IEA based on hsf-1 (Cel)
- HSF2: implicated via orthology, IEA based on hsf-1 (Cel)
- HSF4: implicated via orthology, IEA based on hsf-1 (Cel)
- HSPA4: implicated via orthology, IEA based on Hsp110 (Dme)
- HSPA4L: implicated via orthology, IEA based on Hsp110 (Dme)
- HSPB9: implicated via orthology, IEA based on hsp-16.1 (Cel)
- HSPH1: implicated via orthology, IEA based on Hsp110 (Dme)
- HTT: implicated via orthology, IEA based on htt (Dme)
- KIF5A: implicated via orthology, IEA based on Khc (Dme)
- KIF5B: implicated via orthology, IEA based on Khc (Dme)
- KIF5C: implicated via orthology, IEA based on Khc (Dme)
- LATS1: implicated via orthology, IEA based on wts (Dme)
- LATS2: implicated via orthology, IEA based on wts (Dme)
- LRRK2: implicated via orthology, IEA based on Lrrk2 (Rno)
- MANF: implicated via orthology, IEA based on Manf (Dme)
- MAPT (microtubule associated protein tau): implicated via orthology, IEA based on tau (Dme)
- MARK1: implicated via orthology, IEA based on par-1 (Dme)
- MARK2: implicated via orthology, IEA based on par-1 (Dme)
- MARK3: implicated via orthology, IEA based on par-1 (Dme)
- MARK4: implicated via orthology, IEA based on par-1 (Dme)
- MARS2: implicated via orthology, IEA based on MetRS-m (Dme)
- MCOLN1: implicated via orthology, IEA based on Trpml (Dme)
- MCOLN2 (mucolipin TRP cation channel 2): implicated via orthology, IEA based on Trpml (Dme)
- MCOLN3: implicated via orthology, IEA based on Trpml (Dme)
- MEF2A: implicated via orthology, IEA based on Mef2 (Dme)
- MEF2B: implicated via orthology, IEA based on Mef2 (Dme)
- MEF2C: implicated via orthology, IEA based on Mef2 (Dme)
- MEF2D: implicated via orthology, IEA based on Mef2 (Dme)
- MEGF10: implicated via orthology, IEA based on drpr (Dme)
- MEGF11 (multiple EGF like domains 11): implicated via orthology, IEA based on drpr (Dme)
- MICU1: implicated via orthology, IEA based on micu-1 (Cel)
- MTMR10: implicated via orthology, IEA based on mtm-10 (Cel)
- MTMR11: implicated via orthology, IEA based on mtm-10 (Cel)
- MTMR12: implicated via orthology, IEA based on mtm-10 (Cel)
- MYC (MYC proto-oncogene, bHLH transcription factor): implicated via orthology, IEA based on Myc (Dme)
- MYLIP: implicated via orthology, IEA based on dnr1 (Dme)
- NFKB1: implicated via orthology, IEA based on Rel (Dme)
- NFKB2: implicated via orthology, IEA based on Rel (Dme)
- NMNAT1 (nicotinamide nucleotide adenylyltransferase 1): implicated via orthology, IEA based on Nmnat (Dme)
- NMNAT3: implicated via orthology, IEA based on Nmnat (Dme)
- NOTCH1: implicated via orthology, IEA based on N (Dme)
- NOTCH2: implicated via orthology, IEA based on N (Dme)
- NOTCH2NLB: implicated via orthology, IEA based on N (Dme)
- NOTCH2NLR: implicated via orthology, IEA based on N (Dme)
- NOTCH3: implicated via orthology, IEA based on N (Dme)
- NPLOC4: implicated via orthology, IEA based on Npl4 (Dme)
- NQO1: marker via orthology, IEA based on Nqo1 (Rno)
- NRDC: implicated via orthology, IEA based on Nrd1 (Dme)
- NUP50: implicated via orthology, IEA based on Nup50 (Dme)
- PACSIN1: implicated via orthology, IEA based on sdpn-1 (Cel)
- PACSIN2: implicated via orthology, IEA based on sdpn-1 (Cel)
- PACSIN3: implicated via orthology, IEA based on sdpn-1 (Cel)
- PEAR1: implicated via orthology, IEA based on drpr (Dme)
- PIK3CB (phosphatidylinositol-4,5-bisphosphate 3-kinase catalytic subunit beta): implicated via orthology, IEA based on Pi3K92E (Dme)
- PIK3CD (phosphatidylinositol-4,5-bisphosphate 3-kinase catalytic subunit delta): implicated via orthology, IEA based on Pi3K92E (Dme)
- PLA2G6: implicated via orthology, IEA based on iPLA2-VIA (Dme)
- PNPLA6: implicated via orthology, IEA based on sws (Dme)
- PNPLA7: implicated via orthology, IEA based on sws (Dme)
- PON2: implicated via orthology, IEA based on poml-1 (Cel)
- PON3: implicated via orthology, IEA based on poml-1 (Cel)
- PPCS: implicated via orthology, IEA based on Ppcs (Dme)
- PRKAG1: implicated via orthology, IEA based on SNF4Aγ (Dme)
- PRKAG2: implicated via orthology, IEA based on SNF4Aγ (Dme)
- PRKAG3: implicated via orthology, IEA based on SNF4Aγ (Dme)
- PRKCA: implicated via orthology, IEA based on pkc-2 (Cel)
- PRKCB (protein kinase C beta): implicated via orthology, IEA based on pkc-2 (Cel)
- PRKCG: implicated via orthology, IEA based on pkc-2 (Cel)
- PSEN1: implicated via orthology, IEA based on Psn (Dme)
- PSEN2: implicated via orthology, IEA based on Psn (Dme)
- PSMA3: implicated via orthology, IEA based on Prosα7 (Dme)
- PSMA5: implicated via orthology, IEA based on Prosα5 (Dme)
- PSMB1: implicated via orthology, IEA based on Prosβ6 (Dme)
- PSMB5 (proteasome 20S subunit beta 5): implicated via orthology, IEA based on Prosβ5 (Dme)
- PSMB8: implicated via orthology, IEA based on Prosβ5 (Dme)
- PSMC1: implicated via orthology, IEA based on Rpt2 (Dme)
- PSMC4: implicated via orthology, IEA based on Rpt3 (Dme)
- PSMD2: implicated via orthology, IEA based on Rpn1 (Dme)
- PSMD6: implicated via orthology, IEA based on Rpn7 (Dme)
- PSMD7: implicated via orthology, IEA based on Rpn8 (Dme)
- PTCH1: implicated via orthology, IEA based on ptc (Dme)
- PTCH2: implicated via orthology, IEA based on ptc (Dme)
- RASA1: implicated via orthology, IEA based on vap (Dme)
- RHOA: implicated via orthology, IEA based on Rho1 (Dme)
- RHOB: implicated via orthology, IEA based on Rho1 (Dme)
- RHOC: implicated via orthology, IEA based on Rho1 (Dme)
- RHOT1: implicated via orthology, IEA based on Miro (Dme)
- RHOT2: implicated via orthology, IEA based on Miro (Dme)
- RNF41: implicated via orthology, IEA based on elgi (Dme)
- SARM1: implicated via orthology, IEA based on Sarm (Dme)
- SCNN1A: implicated via orthology, IEA based on mec-4 (Cel)
- SCNN1B: implicated via orthology, IEA based on deg-1 (Cel), mec-4 (Cel)
- SCNN1D: implicated via orthology, IEA based on mec-4 (Cel)
- SCNN1G: implicated via orthology, IEA based on mec-4 (Cel)
- SCO1: implicated via orthology, IEA based on Scox (Dme)
- SCO2: implicated via orthology, IEA based on Scox (Dme)
- SDHA: implicated via orthology, IEA based on SDH1 (Sce)
- SEPTIN1 (septin 1): implicated via orthology, IEA based on Septin4 (Dme)
- SEPTIN4: implicated via orthology, IEA based on Septin4 (Dme)
- SEPTIN5: implicated via orthology, IEA based on Septin4 (Dme)
- SERF1A: implicated via orthology, IEA based on YDL085C-A (Sce)
- SERF1B: implicated via orthology, IEA based on YDL085C-A (Sce)
- SERF2: implicated via orthology, IEA based on YDL085C-A (Sce)
- SKP1: implicated via orthology, IEA based on SkpA (Dme)
- SLC17A6: implicated via orthology, IEA based on VGlut1 (Dme)
- SLC17A7: implicated via orthology, IEA based on VGlut1 (Dme)
- SLC17A8: implicated via orthology, IEA based on VGlut1 (Dme)
- SLC1A1: implicated via orthology, IEA based on Eaat1 (Dme)
- SLC1A2: implicated via orthology, IEA based on glt-3 (Cel)
- SLC1A3: implicated via orthology, IEA based on Eaat1 (Dme)
- SLC1A4: implicated via orthology, IEA based on Eaat1 (Dme)
- SLC1A5: implicated via orthology, IEA based on Eaat1 (Dme)
- SLC1A6: implicated via orthology, IEA based on Eaat1 (Dme)
- SLC1A7: implicated via orthology, IEA based on Eaat1 (Dme)
- SLC25A39: implicated via orthology, IEA based on Shawn (Dme)
- SLC25A40: implicated via orthology, IEA based on Shawn (Dme)
- STK3: implicated via orthology, IEA based on hpo (Dme)
- STK4: implicated via orthology, IEA based on hpo (Dme)
- TARDBP: implicated via orthology, IEA based on TBPH (Dme)
- TBC1D24: implicated via orthology, IEA based on sky (Dme)
- TBP: implicated via orthology, IEA based on Tbp (Dme)
- TBPL2: implicated via orthology, IEA based on Tbp (Dme)
- TMEM150A: implicated via orthology, IEA based on W03A5.2 (Cel)
- TMEM150B: implicated via orthology, IEA based on W03A5.2 (Cel)
- TMEM150C: implicated via orthology, IEA based on W03A5.2 (Cel)
- TOLLIP: implicated via orthology, IEA based on CUE5 (Sce)
- TOMM40: implicated via orthology, IEA based on Tom40 (Dme)
- TOMM40L (translocase of outer mitochondrial membrane 40 like): implicated via orthology, IEA based on Tom40 (Dme)
- TPI1: implicated via orthology, IEA based on Tpi (Dme)
- TPTEP2-CSNK1E: implicated via orthology, IEA based on HRR25 (Sce)
- TRABD: implicated via orthology, IEA based on Trabd (Dme)
- TRAK1: implicated via orthology, IEA based on milt (Dme)
- TRAK2: implicated via orthology, IEA based on milt (Dme)
- TRPC1: implicated via orthology, IEA based on trp (Dme)
- TRPC4: implicated via orthology, IEA based on trp (Dme)
- TRPC5: implicated via orthology, IEA based on trp (Dme)
- TSPAN7 (tetraspanin 7): implicated via orthology, IEA based on tsp-17 (Cel)
- UBQLN1 (ubiquilin 1): implicated via orthology, IEA based on Ubqn (Dme)
- UBQLN2: implicated via orthology, IEA based on Ubqn (Dme)
- UBQLN4: implicated via orthology, IEA based on Ubqn (Dme)
- UBR1: implicated via orthology, IEA based on UBR1 (Sce)
- UBR2: implicated via orthology, IEA based on UBR1 (Sce)
- UFD1: implicated via orthology, IEA based on Ufd1 (Dme)
- VAPA (VAMP associated protein A): implicated via orthology, IEA based on Vap33 (Dme)
- VAPB: implicated via orthology, IEA based on Vap33 (Dme)
- VCP (valosin containing protein): implicated via orthology, IEA based on TER94 (Dme)
- VDAC1: implicated via orthology, IEA based on porin (Dme)
- VDAC2: implicated via orthology, IEA based on porin (Dme)
- VDAC3: implicated via orthology, IEA based on porin (Dme)
- WWTR1: implicated via orthology, IEA based on yki (Dme)
- YAP1: implicated via orthology, IEA based on yki (Dme)
- YBX2 (Y-box binding protein 2): implicated via orthology, IEA based on cey-2 (Cel), cey-3 (Cel)

Associated genes: implicated, IAGP (8):
AGTPBP1, CSF1R, EIF2AK2, IREB2, LETM1, NHLRC2, SLC25A42, SLC5A6

Identifier: DOID:1289
Synonyms: central nervous system degenerative diseases; degenerative disease; Degenerative Neurologic Disease; degenerative neurologic diseases; Degenerative Neurologic Disorder; degenerative neurologic disorders
Parent terms: is a central nervous system disease; is a nervous system disease
Child terms with annotated genes: aceruloplasminemia (1); synucleinopathy (350); hereditary ataxia (198); pontocerebellar hypoplasia (28); stress-induced childhood-onset neurodegeneration with variable ataxia and seizures (3); childhood-onset neurodegeneration with brain atrophy (1); early-childhood-onset neurodegeneration with retinitis pigmentosa, sensorineural hearing loss, and demyelinating peripheral neuropathy (1); X-linked female-restricted neurodegenerative disorder with Parkinsonism and cognitive impairment (1); PEHO syndrome (2); neuronal intranuclear inclusion disease (2); neurodevelopmental disorder with regression, abnormal movements, loss of speech, and seizures (3); neurodegeneration with ataxia, dystonia, and gaze palsy, childhood-onset (1); agenesis of the corpus callosum with peripheral neuropathy (1); Huntington's disease-like 2 (1); neurodegeneration with brain iron accumulation (20); secondary Parkinson disease (1); olivopontocerebellar atrophy (10); motor neuron disease (197); demyelinating disease (191); multiple system atrophy (23); prion disease (20); tauopathy (464); Nervous System Heredodegenerative Disorders (898); Nervous System Paraneoplastic Syndromes (18); TDP-43 Proteinopathies (171); primary cerebellar degeneration (205); eye degenerative disease (362)
